Organism: Homo sapiens
Source: miEAA, miRPathDB GO Biological process mature

microRNAs (3):
- hsa-miR-206
- hsa-miR-21-5p
- hsa-miR-9-3p

microRNA set: anterior/posterior axis specification embryo
